Relations of Homo sapiens KANK2 in curated interaction databases, through Pathway Commons

KANK2 interacts with ABI3 (IntAct/BioGRID) [PMID 25416956, 32296183]; ABT1 (IntAct) [PMID 32296183]; AEN (IntAct/BioGRID) [PMID 32296183]; AIFM1 (IntAct/BioGRID) [PMID 22371500, 33961781]; ANKRD11 (IntAct/BioGRID) [PMID 32296183]; ANTXR1 (BioGRID) [PMID 26186194]; AP2B1 (IntAct/BioGRID) [PMID 32296183]; ARL14EP (IntAct/BioGRID) [PMID 32296183]; ASB15 (IntAct/BioGRID) [PMID 32296183]; ATP5F1B (IntAct) [PMID 22371500]; AXL (BioGRID) [PMID 35022314]; BBS7 (IntAct/BioGRID) [PMID 28514442, 33961781]; BEND7 (IntAct/BioGRID) [PMID 32296183]; BICD1 (BioGRID) [PMID 28718761]; BIRC7 (IntAct/BioGRID) [PMID 32296183]; BLZF1 (IntAct/BioGRID) [PMID 32296183]; BORCS6 (IntAct/BioGRID) [PMID 32296183]; BRPF3 (BioGRID) [PMID 31753913]; BTRC (BioGRID) [PMID 25900982]; C2orf68 (IntAct/BioGRID) [PMID 32296183]; CADPS (BioGRID) [PMID 32296183]; CALCOCO2 (BioGRID) [PMID 33545068]; CAMK2G (IntAct/BioGRID) [PMID 32296183]; CAPN3 (IntAct/BioGRID) [PMID 32296183]; CARD10 (IntAct/BioGRID) [PMID 32296183].
KANK2 interacts with CARD9 (IntAct/BioGRID) [PMID 32296183]; CBX8 (IntAct/BioGRID) [PMID 32296183]; CCDC33 (BioGRID) [PMID 25416956, 32296183]; CCDC57 (IntAct/BioGRID) [PMID 32296183]; CCDC88B (IntAct/BioGRID) [PMID 32296183]; CDC20B (IntAct/BioGRID) [PMID 32296183]; CDC5L (IntAct/BioGRID) [PMID 32296183]; CDH1 (BioGRID) [PMID 25468996]; CDK18 (IntAct) [PMID 32296183]; CDKL3 (IntAct/BioGRID) [PMID 32296183]; CEACAM6 (IntAct/BioGRID) [PMID 32296183]; CEP55 (IntAct/BioGRID) [PMID 32296183]; CEP63 (IntAct/BioGRID) [PMID 32296183]; CEP70 (IntAct/BioGRID) [PMID 25416956, 32296183]; CFAP184 (BioGRID) [PMID 33961781]; CFAP68 (IntAct/BioGRID) [PMID 32296183]; CFTR (IntAct) [PMID 26618866]; CHCHD3 (IntAct/BioGRID) [PMID 32296183]; CHCHD4 (BioGRID) [PMID 33961781]; CHIC2 (IntAct/BioGRID) [PMID 32296183]; CINP (IntAct/BioGRID) [PMID 32296183]; CNTROB (IntAct/BioGRID) [PMID 26638075]; COG6 (IntAct/BioGRID) [PMID 32296183]; CRX (IntAct/BioGRID) [PMID 32296183]; CSNK2A1 (IntAct/BioGRID) [PMID 17476305].
KANK2 interacts with CUTC (IntAct/BioGRID) [PMID 32296183]; CWF19L2 (IntAct/BioGRID) [PMID 32296183]; CYTH4 (IntAct/BioGRID) [PMID 32296183]; DCP1A (BioGRID) [PMID 24778252]; DCP1B (BioGRID) [PMID 24778252]; DDIT4L (IntAct/BioGRID) [PMID 32296183]; DLGAP3 (IntAct/BioGRID) [PMID 32296183]; DNAJC6 (BioGRID) [PMID 33957083]; DOT1L (BioGRID) [PMID 35850772]; DPEP2NB (IntAct/BioGRID) [PMID 32296183]; DTX2 (IntAct/BioGRID) [PMID 32296183]; DYNLL1 (IntAct/BioGRID) [PMID 20360068, 25416956, 26496610, 32296183, 33961781, 35271311]; DYNLL2 (IntAct/BioGRID) [PMID 32296183, 33961781, 35271311]; DYRK1A (BioGRID) [PMID 30979931]; EDC3 (BioGRID) [PMID 33961781]; EFHC2 (IntAct/BioGRID) [PMID 32296183]; EGFL8 (BioGRID) [PMID 33961781]; EIF4E (IntAct/BioGRID) [PMID 24722188, 25416956, 32296183]; ELOA (IntAct/BioGRID) [PMID 32296183]; EPB41L4A (BioGRID) [PMID 34079125]; ESR1 (IntAct/BioGRID) [PMID 31527615]; ESR2 (IntAct/BioGRID) [PMID 21182203, 29509190]; EXOSC8 (IntAct/BioGRID) [PMID 32296183]; EZR (BioGRID) [PMID 34079125]; FAM161A (IntAct/BioGRID) [PMID 32296183].
KANK2 interacts with FAM184A (BioGRID) [PMID 33957083]; FAM90A1 (IntAct/BioGRID) [PMID 32296183]; FASN (IntAct) [PMID 22371500]; FBXW7 (BioGRID) [PMID 33658012]; FHL2 (IntAct/BioGRID) [PMID 25416956, 32296183]; FHL3 (IntAct/BioGRID) [PMID 32296183]; FKBP6 (IntAct/BioGRID) [PMID 32296183]; FLOT1 (BioGRID) [PMID 34079125]; FN1 (IntAct/BioGRID) [PMID 19738201]; FOXK1 (IntAct/BioGRID) [PMID 25609649]; FOXK2 (IntAct/BioGRID) [PMID 25609649]; G3BP1 (BioGRID) [PMID 26777405]; GADD45GIP1 (IntAct/BioGRID) [PMID 32296183]; GARRE1 (BioGRID) [PMID 29395067]; GAS2L2 (IntAct) [PMID 32296183]; GATA1 (IntAct/BioGRID) [PMID 32296183]; GBF1 (BioGRID) [PMID 31519766]; GEMIN4 (IntAct/BioGRID) [PMID 32296183]; GKAP1 (IntAct/BioGRID) [PMID 32296183]; GMCL1 (IntAct/BioGRID) [PMID 32296183]; GMNN (IntAct/BioGRID) [PMID 32296183]; GNL3L (IntAct) [PMID 32296183]; GOLGA2 (IntAct/BioGRID) [PMID 21516116, 25416956, 32296183]; GOLGA6A (IntAct/BioGRID) [PMID 32296183]; GOLGA6L9 (IntAct/BioGRID) [PMID 32296183].
KANK2 interacts with GPANK1 (IntAct/BioGRID) [PMID 32296183]; GPKOW (IntAct/BioGRID) [PMID 32296183]; GPSM1 (IntAct/BioGRID) [PMID 25416956]; GRB10 (IntAct/BioGRID) [PMID 32296183]; GRIP1 (IntAct) [PMID 17476305]; GRK5 (BioGRID) [PMID 22952844]; GSK3A (BioGRID) [PMID 36736316, 36779422]; GSK3B (IntAct/BioGRID) [PMID 29568061, 36736316, 36779422]; HAND2 (IntAct/BioGRID) [PMID 32296183]; HERC2P9 (BioGRID) [PMID 33961781]; HOMER3 (IntAct/BioGRID) [PMID 32296183]; HROB (BioGRID) [PMID 32528060]; HSF2BP (IntAct/BioGRID) [PMID 32296183]; HSPB2 (IntAct/BioGRID) [PMID 32296183]; HSPB2-C11orf52 (BioGRID) [PMID 32296183]; HSPB8 (BioGRID) [PMID 33961781]; IHO1 (IntAct/BioGRID) [PMID 25416956, 32296183]; IKZF3 (IntAct/BioGRID) [PMID 32296183]; IL16 (IntAct/BioGRID) [PMID 32296183]; INO80B (IntAct) [PMID 32296183]; KIF14 (BioGRID) [PMID 31586073]; KIF21A (IntAct/BioGRID) [PMID 26496610]; KIF9 (IntAct/BioGRID) [PMID 32296183]; KIFAP3 (IntAct/BioGRID) [PMID 32296183]; KIFC3 (IntAct/BioGRID) [PMID 32296183].
KANK2 interacts with KLHL33 (BioGRID) [PMID 33961781]; KRT19 (BioGRID) [PMID 34079125]; KRT27 (IntAct/BioGRID) [PMID 32296183]; KRT34 (IntAct/BioGRID) [PMID 32296183]; KRT40 (IntAct/BioGRID) [PMID 32296183]; KRT75 (IntAct/BioGRID) [PMID 32296183]; KRT86 (IntAct/BioGRID) [PMID 32296183]; KRTAP6-3 (BioGRID) [PMID 32296183]; L3MBTL3 (IntAct/BioGRID) [PMID 32296183]; LBX1 (IntAct/BioGRID) [PMID 32296183]; LENG1 (IntAct/BioGRID) [PMID 32296183]; LHX1 (IntAct/BioGRID) [PMID 32296183]; LHX3 (IntAct/BioGRID) [PMID 32296183]; LMO1 (IntAct/BioGRID) [PMID 25416956, 32296183]; LMO2 (IntAct/BioGRID) [PMID 25416956, 32296183]; LMO3 (IntAct/BioGRID) [PMID 32296183]; LMO4 (IntAct/BioGRID) [PMID 25416956, 32296183]; LYN (BioGRID) [PMID 34079125]; LZTS1 (IntAct/BioGRID) [PMID 32296183]; LZTS2 (BioGRID) [PMID 29395067]; MAGEB4 (IntAct/BioGRID) [PMID 25416956, 32296183]; MCCD1 (IntAct/BioGRID) [PMID 32296183]; MCRS1 (IntAct/BioGRID) [PMID 32296183]; MED19 (IntAct/BioGRID) [PMID 32296183]; MED4 (IntAct/BioGRID) [PMID 25281560].
KANK2 interacts with MEOX1 (IntAct/BioGRID) [PMID 32296183]; MEOX2 (BioGRID) [PMID 32296183]; MID2 (IntAct/BioGRID) [PMID 32296183]; MITD1 (IntAct/BioGRID) [PMID 32296183]; MKRN3 (IntAct/BioGRID) [PMID 32296183]; MNS1 (IntAct) [PMID 32296183]; MOB1A (IntAct/BioGRID) [PMID 25416956, 32296183]; MOB3C (IntAct/BioGRID) [PMID 32296183]; MORN3 (IntAct/BioGRID) [PMID 32296183]; MSH6 (IntAct) [PMID 22371500]; MSS51 (IntAct/BioGRID) [PMID 32296183]; MTUS2 (IntAct/BioGRID) [PMID 32296183]; MYC (IntAct) [PMID 21150319]; MYOZ3 (IntAct/BioGRID) [PMID 32296183]; NAAA (BioGRID) [PMID 33961781]; NCOA1 (IntAct/BioGRID) [PMID 17476305]; NCOA2 (BioGRID) [PMID 17476305]; NCOA3 (IntAct/BioGRID) [PMID 17476305]; NCOA5 (BioGRID) [PMID 32296183]; NDC80 (BioGRID) [PMID 34079125]; NECAB2 (IntAct/BioGRID) [PMID 32296183]; NELFE (IntAct) [PMID 32296183]; NINL (IntAct/BioGRID) [PMID 26638075]; NOS3 (IntAct/BioGRID) [PMID 21163940]; NPAS1 (BioGRID) [PMID 33961781].
KANK2 interacts with NRIP1 (IntAct) [PMID 35914814]; NTRK1 (BioGRID) [PMID 25921289]; NUTM1 (BioGRID) [PMID 32296183]; OBSL1 (BioGRID) [PMID 31343991]; OCLN (BioGRID) [PMID 34079125]; OIP5 (IntAct/BioGRID) [PMID 32296183]; P3H1 (BioGRID) [PMID 33961781]; PARP1 (BioGRID) [PMID 35013556]; PAX6 (IntAct/BioGRID) [PMID 32296183]; PCBD1 (IntAct/BioGRID) [PMID 32296183]; PDE9A (IntAct/BioGRID) [PMID 32296183]; PDLIM7 (IntAct/BioGRID) [PMID 32296183]; PELI3 (BioGRID) [PMID 26186194]; PFDN6 (IntAct/BioGRID) [PMID 32296183]; PHLPP1 (BioGRID) [PMID 33397691]; PIBF1 (BioGRID) [PMID 32296183]; PLAGL1 (IntAct) [PMID 32296183]; PLAGL2 (IntAct/BioGRID) [PMID 32296183]; PLEKHA2 (IntAct/BioGRID) [PMID 32296183]; PNKP (IntAct/BioGRID) [PMID 32296183]; PPFIBP1 (IntAct/BioGRID) [PMID 28514442, 33961781]; PPP1CB (IntAct/BioGRID) [PMID 32296183]; PRDM14 (IntAct/BioGRID) [PMID 32296183]; PRDM6 (IntAct/BioGRID) [PMID 32296183]; PRKAR1B (IntAct/BioGRID) [PMID 32296183].
KANK2 interacts with PRMT2 (BioGRID) [PMID 26186194, 33961781]; PRMT5 (IntAct/BioGRID) [PMID 32296183]; PROZ (IntAct/BioGRID) [PMID 28514442, 33961781]; PRPF18 (IntAct/BioGRID) [PMID 32296183]; PRPF31 (IntAct/BioGRID) [PMID 32296183]; PRR5L (IntAct/BioGRID) [PMID 32296183]; PSEN1 (IntAct/BioGRID) [PMID 21163940]; PSMB4 (IntAct/BioGRID) [PMID 32296183]; PSMD14 (BioGRID) [PMID 30745168]; PSTPIP1 (IntAct/BioGRID) [PMID 32296183]; PTPN3 (BioGRID) [PMID 28675297]; PXN (BioGRID) [PMID 34079125]; RAB11A (BioGRID) [PMID 37232246]; RAB11FIP2 (IntAct/BioGRID) [PMID 32296183]; RAB25 (BioGRID) [PMID 37232246]; RAC2 (BioGRID) [PMID 31871319]; RALBP1 (IntAct/BioGRID) [PMID 32296183]; RBCK1 (IntAct/BioGRID) [PMID 32296183]; RHOB (BioGRID) [PMID 34079125]; RHOF (BioGRID) [PMID 31871319]; RHOH (IntAct/BioGRID) [PMID 32296183]; RIPK4 (IntAct/BioGRID) [PMID 26972000]; RNF8 (IntAct) [PMID 32296183]; SCARA5 (IntAct/BioGRID) [PMID 32296183]; SCNM1 (IntAct/BioGRID) [PMID 32296183].
KANK2 interacts with SEC16A (IntAct/BioGRID) [PMID 26496610]; SEPTIN9 (BioGRID) [PMID 34079125]; SERTAD3 (IntAct/BioGRID) [PMID 32296183]; SKP2 (IntAct/BioGRID) [PMID 28514442, 33961781]; SNAPIN (IntAct/BioGRID) [PMID 32296183]; SNW1 (IntAct/BioGRID) [PMID 32296183]; SORBS3 (IntAct/BioGRID) [PMID 32296183]; SRPK2 (BioGRID) [PMID 26167880]; SRSF2 (BioGRID) [PMID 33961781]; SSX2IP (IntAct/BioGRID) [PMID 26638075]; STAC (IntAct/BioGRID) [PMID 25416956, 32296183]; STARD8 (BioGRID) [PMID 33961781]; SYNE3 (BioGRID) [PMID 34079125]; SYT6 (IntAct/BioGRID) [PMID 32296183]; TAX1BP1 (IntAct/BioGRID) [PMID 32296183]; TEX11 (IntAct/BioGRID) [PMID 32296183]; TFDP3 (BioGRID) [PMID 26186194]; TFIP11 (IntAct/BioGRID) [PMID 32296183]; TGM5 (IntAct/BioGRID) [PMID 32296183]; THAP1 (IntAct/BioGRID) [PMID 32296183]; THAP6 (IntAct/BioGRID) [PMID 32296183]; THSD4 (IntAct/BioGRID) [PMID 28514442, 33961781]; TIFA (IntAct/BioGRID) [PMID 32296183]; TLE5 (IntAct/BioGRID) [PMID 25416956, 32296183]; TMOD1 (BioGRID) [PMID 34079125].
KANK2 interacts with TMOD4 (IntAct/BioGRID) [PMID 28514442, 33961781]; TNRC6A (BioGRID) [PMID 29395067]; TNRC6B (BioGRID) [PMID 29395067]; TOP3B (IntAct/BioGRID) [PMID 32296183]; TRAF1 (IntAct/BioGRID) [PMID 32296183]; TRAF2 (IntAct/BioGRID) [PMID 32296183]; TRAF4 (IntAct/BioGRID) [PMID 32296183]; TRIB3 (IntAct/BioGRID) [PMID 32296183]; TRIM35 (IntAct/BioGRID) [PMID 32296183]; TRIM54 (IntAct/BioGRID) [PMID 32296183]; TRIM67 (BioGRID) [PMID 36215168]; TSGA10 (IntAct/BioGRID) [PMID 32296183]; TSGA10IP (IntAct/BioGRID) [PMID 32296183]; TSPYL6 (IntAct/BioGRID) [PMID 32296183]; TXLNA (IntAct/BioGRID) [PMID 25416956, 32296183]; UBAP2 (IntAct/BioGRID) [PMID 32296183]; USHBP1 (IntAct/BioGRID) [PMID 32296183]; UTP14C (IntAct/BioGRID) [PMID 32296183]; VASP (BioGRID) [PMID 34079125]; VMAC (IntAct/BioGRID) [PMID 32296183]; VPS52 (IntAct/BioGRID) [PMID 25416956]; VWC2 (IntAct/BioGRID) [PMID 32296183]; WASF3 (IntAct/BioGRID) [PMID 32296183]; WASHC1 (BioGRID) [PMID 32296183]; XPO1 (BioGRID) [PMID 26673895].
KANK2 interacts with YWHAE (IntAct/BioGRID) [PMID 31980649]; YWHAZ (BioGRID) [PMID 35271311]; ZBTB42 (IntAct/BioGRID) [PMID 32296183]; ZFP36 (BioGRID) [PMID 29395067]; ZFP57 (IntAct/BioGRID) [PMID 32296183]; ZMAT2 (IntAct/BioGRID) [PMID 32296183]; ZMYND12 (IntAct/BioGRID) [PMID 32296183]; ZNF212 (IntAct/BioGRID) [PMID 32296183]; ZNF414 (IntAct/BioGRID) [PMID 32296183]; ZNF417 (IntAct) [PMID 32296183]; ZNF512 (IntAct/BioGRID) [PMID 32296183]; ZNF648 (IntAct/BioGRID) [PMID 32296183]; ZNF774 (IntAct/BioGRID) [PMID 32296183]; ZNF784 (IntAct/BioGRID) [PMID 32296183]; ZNHIT1 (IntAct/BioGRID) [PMID 32296183]; ZRANB1 (IntAct/BioGRID) [PMID 32296183]; ZYX (BioGRID) [PMID 34079125].